Organism: Homo sapiens
Source: Harmonizome dataset HMDB Metabolites of Enzymes
Set type: metabolite
Association: protein-metabolite associations by manual literature curation
Measurement: association by literature curation

Genes (34):
APOA1, APOA4, APOA5, APOB, APOC3, APOE, CD36, CEL, CES1, CETP, CPT1A, CPT1B, CPT2, DGAT1, DGAT2, LIPA, LIPC, LIPE, LIPF, LIPG, LPL, MGLL, MOGAT1, MOGAT2, MOGAT3,
MTTP, P4HB, PLB1, PNLIP, PNLIPRP1, PNLIPRP2, PNPLA3, PNPLA4, SLC27A1

Gene set: TG(22:1(13Z)/20:3(5Z,8Z,11Z)/22:2(13Z,16Z))
Link: http://www.hmdb.ca/metabolites/HMDB51619
